Organism: Caenorhabditis elegans
Source: WormEnrichr library GO Biological Process GeneRIF
Set type: genes linked to the term through PubMed papers that mention both

Genes (23):
- air-2 (Aurora/IPL1-related protein kinase 2)
- atfs-1 (Stress activated transcription factor atfs-1)
- coh-3 (Rad21/Rec8-like protein C-terminal eukaryotic domain-containing protein)
- coh-4 (Rad21/Rec8-like protein C-terminal eukaryotic domain-containing protein)
- csn-5 (COP9 signalosome complex subunit 5)
- cyb-3 (G2/mitotic-specific cyclin-B3)
- cyk-4 (Rac GTPase-activating protein 1)
- dhc-1 (Dynein heavy chain, cytoplasmic)
- gmn-1 (Geminin homolog)
- gsp-2 (Serine/threonine-protein phosphatase PP1-beta)
- ham-3 (SWI/SNF chromatin-remodeling accessory subunit 1)
- hcf-1 (Host cell factor homolog hcf-1)
- knl-1 (Outer kinetochore KNL1 complex subunit knl-1)
- lab-1 (Long arms of the bivalent protein 1)
- let-418 (Protein let-418)
- lin-2 (Protein lin-2)
- mdf-1 (uncharacterized protein)
- ska-1 (SKA complex subunit 1)
- swsn-2.2 (SWI/SNF chromatin-remodeling accessory subunit 2)
- syp-2 (Biogenesis of lysosome-related organelles complex 1 subunit 1)
- syp-3 (Synaptonemal complex protein 3)
- wve-1 (WH2 domain-containing protein;Wiskott-Aldrich syndrome protein family member)
- zen-4 (Kinesin-like protein)

Gene list: protein-DNA complex assembly (GO:0065004)
